# chronic recurrent multifocal osteomyelitis

Organism: Homo sapiens
Source: Rat Genome Database disease ontology annotations
Evidence codes: EXP inferred from experiment; IAGP association of genotype and phenotype; ISS sequence or structural similarity

An osteomyelitis characterized by multiple foci of painful swelling of bones, mainly in the metaphyses of the long bones, in addition to the pelvis, the shoulder girdle and the spine.

Genes annotated directly (3):
- TERT (telomerase reverse transcriptase): IAGP from ClinVar; IAGP from ClinVar PMID:25741868
- PSTPIP2 (proline-serine-threonine phosphatase interacting protein 2): ISS from MouseDO
- IL1R1 (interleukin 1 receptor type 1): EXP from CTD

Genes annotated directly: IAGP from ClinVar (4):
- ACYP2 (acylphosphatase 2)
- ZBTB46 (zinc finger and BTB domain containing 46)
- MLKL (mixed lineage kinase domain like pseudokinase)
- MYNN (myoneurin)

Further genes annotated to more specific terms (3):
LPIN2, NFKBIA, IL1RN

Identifier: DOID:0060645
Synonyms: chronic multifocal osteomyelitis; chronic osteomyelitis; CMO; CRMO
Parent terms: is a spinal disease; is a osteomyelitis
Child terms with annotated genes: Majeed syndrome (1); interleukin-1 receptor antagonist deficiency (2); Chronic recurrent multifocal osteomyelitis 3 (1)
